Organism: Xenopus tropicalis
Source: Alliance of Genome Resources disease annotations (part 2 of 2)
Further genes annotated only to more specific terms: 1124
Evidence codes: IEA electronic annotation

Associated genes, continued:
- LOC100489750: marker via orthology, IEA based on Crp (Rno)
- LOC100490728: implicated via orthology, IEA based on HFE (Hsa)
- LOC100490829: marker via orthology, IEA based on Crp (Rno)
- LOC100491214: implicated via orthology, IEA based on MMP3 (Hsa)
- LOC100493121: marker via orthology, IEA based on Myh4 (Rno)
- LOC100494223: marker via orthology, IEA based on S100B (Hsa)
- LOC100494645: marker via orthology, IEA based on Crp (Rno)
- LOC100495212: marker via orthology, IEA based on Myh4 (Rno)
- LOC100495918: marker via orthology, IEA based on NPPB (Hsa)
- LOC100496716 (interleukin-18): implicated via orthology, IEA based on Il18 (Rno)
- LOC100497748: marker via orthology, IEA based on THBD (Hsa)
- LOC100498625: marker via orthology, IEA based on Acot2 (Rno)
- LOC101730495: marker via orthology, IEA based on Crp (Rno)
- LOC101731804: marker via orthology, IEA based on Mmp7 (Rno)
- LOC101735096: marker via orthology, IEA based on ITGAM (Hsa)
- LOC105945483: implicated via orthology, IEA based on CYP2J2 (Hsa)
- LOC105946938 (interleukin-1 beta-like): implicated via orthology, IEA based on IL1B (Hsa) | marker via orthology, IEA based on Il1b (Rno)
- LOC108644479: marker via orthology, IEA based on Crp (Rno)
- LOC116407803 (integrin alpha-M-like): marker via orthology, IEA based on ITGAM (Hsa)
- LOC116408605: marker via orthology, IEA based on Mmp7 (Rno)
- LOC116408818: implicated via orthology, IEA based on PTH (Hsa)
- LOC116408897 (collagenase 3-like): marker via orthology, IEA based on Mmp7 (Rno)
- LOC116408899: marker via orthology, IEA based on Mmp7 (Rno)
- LOC116411504: marker via orthology, IEA based on Smarcd3 (Rno)
- LOC116411693: implicated via orthology, IEA based on Tac1 (Rno)
- loxl1: marker via orthology, IEA based on Loxl1 (Rno)
- lpl: marker via orthology, IEA based on Lpl (Rno)
- lrp1: implicated via orthology, IEA based on LRP1 (Hsa)
- lyn: marker via orthology, IEA based on Lyn (Rno)
- map1lc3a: marker via orthology, IEA based on Map1lc3a (Rno)
- map1lc3b: implicated via orthology, IEA based on Map1lc3b (Rno)
- map2k7: implicated via orthology, IEA based on hep (Dme)
- map3k7: marker via orthology, IEA based on Map3k7 (Rno)
- mapk1: implicated via orthology, IEA based on Mapk1 (Rno)
- mapk8: marker via orthology, IEA based on Mapk8 (Rno)
- mc4r: implicated via orthology, IEA based on Mc4r (Rno)
- me1: marker via orthology, IEA based on Me1 (Rno)
- me2: marker via orthology, IEA based on Me2 (Rno)
- med13 (mediator complex subunit 13): marker via orthology, IEA based on Med13 (Rno)
- meis1: marker via orthology, IEA based on MEIS1 (Hsa)
- met: marker via orthology, IEA based on Met (Rno)
- mfn1: marker via orthology, IEA based on Mfn1 (Rno)
- mfn2: marker via orthology, IEA based on Mfn2 (Rno)
- MGC108147: marker via orthology, IEA based on Crp (Rno)
- MGC75582: marker via orthology, IEA based on Acta1 (Rno)
- mgp: implicated via orthology, IEA based on MGP (Hsa)
- mhc1-uaa: implicated via orthology, IEA based on HFE (Hsa)
- mhc1-uba1.2: implicated via orthology, IEA based on HFE (Hsa)
- mhc1-uba12: implicated via orthology, IEA based on HFE (Hsa)
- mhc1-uba13: implicated via orthology, IEA based on HFE (Hsa)
- mhc1-uba13.2: implicated via orthology, IEA based on HFE (Hsa)
- mhc1-uba13.3: implicated via orthology, IEA based on HFE (Hsa)
- mhc1-uba13.4: implicated via orthology, IEA based on HFE (Hsa)
- mhc1-uba14: implicated via orthology, IEA based on HFE (Hsa)
- mhc1-uba15: implicated via orthology, IEA based on HFE (Hsa)
- mhc1-uba16: implicated via orthology, IEA based on HFE (Hsa)
- mhc1-uba16.2: implicated via orthology, IEA based on HFE (Hsa)
- mhc1-uba16.3: implicated via orthology, IEA based on HFE (Hsa)
- mhc1-uba2.2: implicated via orthology, IEA based on HFE (Hsa)
- mhc1-uba4: implicated via orthology, IEA based on HFE (Hsa)
- mhc1-uba5: implicated via orthology, IEA based on HFE (Hsa)
- mhc1-uba6: implicated via orthology, IEA based on HFE (Hsa)
- mhc1-uba7.2: implicated via orthology, IEA based on HFE (Hsa)
- mhc1-uba7.3: implicated via orthology, IEA based on HFE (Hsa)
- mhc1-uba7.4: implicated via orthology, IEA based on HFE (Hsa)
- mhc1-uba7.5: implicated via orthology, IEA based on HFE (Hsa)
- mhc1-uba7.6: implicated via orthology, IEA based on HFE (Hsa)
- mhc1-uca (major histocompatibility complex, class 1, UC alpha chain): implicated via orthology, IEA based on HFE (Hsa)
- mhc1-uda: implicated via orthology, IEA based on HFE (Hsa)
- mif: marker via orthology, IEA based on Mif (Rno)
- mlxip: implicated via orthology, IEA based on MLXIP (Hsa)
- mlxipl: implicated via orthology, IEA based on MLXIPL (Hsa)
- mlycd: marker via orthology, IEA based on Mlycd (Rno)
- mmp1: implicated via orthology, IEA based on MMP1 (Hsa)
- mmp2: marker via orthology, IEA based on Mmp2 (Rno)
- mmp7: marker via orthology, IEA based on Mmp7 (Rno)
- mmp9.2: marker via orthology, IEA based on Mmp9 (Rno)
- mpo: marker via orthology, IEA based on MPO (Hsa)
- mr1l: implicated via orthology, IEA based on HFE (Hsa)
- mrtfa: marker via orthology, IEA based on Mrtfa (Rno)
- msr1: marker via orthology, IEA based on MSR1 (Hsa)
- mthfr: implicated via orthology, IEA based on MTHFR (Hsa)
- mtor: implicated via orthology, IEA based on Mtor (Rno)
- mtpn: marker via orthology, IEA based on Mtpn (Rno)
- mtr: implicated via orthology, IEA based on MTR (Hsa)
- mtrr: implicated via orthology, IEA based on MTRR (Hsa)
- mttp: implicated via orthology, IEA based on MTTP (Hsa)
- muc1 (mucin 1, cell surface associated): marker via orthology, IEA based on MUC1 (Hsa)
- myc (MYC proto-oncogene, bHLH transcription factor): implicated via orthology, IEA based on Myc (Rno)
- myh13: marker via orthology, IEA based on Myh4 (Rno)
- myh15: implicated via orthology, IEA based on MYH15 (Hsa)
- myh3: marker via orthology, IEA based on Myh4 (Rno)
- myh7l (myosin, heavy chain 7, cardiac muscle, beta): marker via orthology, IEA based on Myh4 (Rno)
- ndufs3: marker via orthology, IEA based on Ndufs3 (Rno)
- nfatc4: implicated via orthology, IEA based on NFATC4 (Hsa)
- nfe2l2: marker via orthology, IEA based on Nfe2l2 (Rno)
- nfkbia: marker via orthology, IEA based on Nfkbia (Rno)
- nme2: marker via orthology, IEA based on Nme1 (Rno)
- nos1: marker via orthology, IEA based on Nos1 (Rno)
- nos2: marker via orthology, IEA based on NOS2 (Hsa)
- nos3: marker via orthology, IEA based on Nos3 (Rno) | implicated via orthology, IEA based on NOS3 (Hsa)
- notch1: marker via orthology, IEA based on Notch1 (Rno)
- nox4: marker via orthology, IEA based on Nox4 (Rno)
- nppa: marker via orthology, IEA based on NPPA (Hsa), Nppa (Rno) | implicated via orthology, IEA based on Nppa (Rno)
- nppc: marker via orthology, IEA based on Nppc (Rno)
- npr1: marker via orthology, IEA based on Npr1 (Rno)
- npy: marker via orthology, IEA based on NPY (Hsa)
- nqo1: marker via orthology, IEA based on Nqo1 (Rno)
- nr3c2: implicated via orthology, IEA based on Nr3c2 (Rno)
- nras: implicated via orthology, IEA based on Ras85D (Dme)
- nrf1: marker via orthology, IEA based on Nrf1 (Rno)
- nucleolin: marker via orthology, IEA based on Nucleolin (Rno)
- oaz1: implicated via orthology, IEA based on OAZ1 (Hsa)
- ogg1: implicated via orthology, IEA based on OGG1 (Hsa)
- ogt: marker via orthology, IEA based on Ogt (Rno)
- opa1: marker via orthology, IEA based on Opa1 (Rno)
- oprd1: implicated via orthology, IEA based on Oprd1 (Rno)
- oprk1: marker via orthology, IEA based on Oprk1 (Rno)
- parp2: marker via orthology, IEA based on Parp2 (Rno)
- pbrm1: marker via orthology, IEA based on Pbrm1 (Rno)
- pcsk9: implicated via orthology, IEA based on PCSK9 (Hsa)
- pde1a: marker via orthology, IEA based on Pde1a (Rno)
- pde2a: marker via orthology, IEA based on Pde2a (Rno)
- pde3a: marker via orthology, IEA based on Pde3a (Rno)
- pde5a: implicated via orthology, IEA based on Pde5a (Rno) | marker via orthology, IEA based on PDE5A (Hsa)
- pde9al: implicated via orthology, IEA based on Pde9a (Rno)
- pdgfrb: marker via orthology, IEA based on Pdgfrb (Rno)
- pecam1: marker via orthology, IEA based on PECAM1 (Hsa)
- penk: marker via orthology, IEA based on Penk (Rno)
- phactr1: marker via orthology, IEA based on PHACTR1 (Hsa) | implicated via orthology, IEA based on PHACTR1 (Hsa)
- pik3cb: implicated via orthology, IEA based on Pi3K92E (Dme)
- pla2g7: marker via orthology, IEA based on PLA2G7 (Hsa)
- plat: marker via orthology, IEA based on Plat (Rno)
- plcd1: marker via orthology, IEA based on Plcd1 (Rno)
- plekha7: implicated via orthology, IEA based on Plekha7 (Rno)
- plg: marker via orthology, IEA based on LPA (Hsa)
- pln: implicated via orthology, IEA based on Pln (Rno)
- pltp: marker via orthology, IEA based on PLTP (Hsa)
- pon2: implicated via orthology, IEA based on PON1 (Hsa); IEA based on PON2 (Hsa) | marker via orthology, IEA based on PON1 (Hsa)
- postn: marker via orthology, IEA based on Postn (Rno)
- ppara: implicated via orthology, IEA based on PPARA (Hsa)
- ppard: implicated via orthology, IEA based on Ppard (Rno)
- pparg: implicated via orthology, IEA based on Pparg (Rno)
- ppargc1a: implicated via orthology, IEA based on Ppargc1a (Rno)
- ppp3ca: implicated via orthology, IEA based on Ppp3ca (Rno)
- ppp3cb: implicated via orthology, IEA based on PPP3CB (Hsa), Ppp3cb (Rno)
- ppp3r1: implicated via orthology, IEA based on PPP3R1 (Hsa), Ppp3r1 (Rno)
- prkaa2: marker via orthology, IEA based on Prkaa2 (Rno)
- prkca: implicated via orthology, IEA based on Prkca (Rno)
- prkcb: implicated via orthology, IEA based on Prkcb (Rno)
- prkcd: implicated via orthology, IEA based on Prkcd (Rno)
- prkce: implicated via orthology, IEA based on Prkce (Rno)
- prkcz: implicated via orthology, IEA based on Prkcz (Rno)
- prkd1: implicated via orthology, IEA based on PRKD1 (Hsa) | marker via orthology, IEA based on Prkd1 (Rno)
- pten: implicated via orthology, IEA based on Pten (Rno)
- ptger2 (prostaglandin E receptor 2): implicated via orthology, IEA based on Ptger2 (Rno)
- ptgir: implicated via orthology, IEA based on Ptgir (Rno)
- ptgs2 (prostaglandin-endoperoxide synthase 2): implicated via orthology, IEA based on Ptgs2 (Rno)
- ptk2: marker via orthology, IEA based on Ptk2 (Rno)
- ptk2b: marker via orthology, IEA based on Ptk2b (Rno)
- ptn (pleiotrophin): marker via orthology, IEA based on Ptn (Rno)
- pygm: implicated via orthology, IEA based on Pygm (Rno)
- rac1: implicated via orthology, IEA based on Rac1 (Rno)
- ramp2: marker via orthology, IEA based on Ramp2 (Rno)
- rapgef3: marker via orthology, IEA based on Rapgef3 (Rno)
- rbp4: marker via orthology, IEA based on RBP4 (Hsa)
- rcan1: implicated via orthology, IEA based on Rcan1 (Rno)
- rela: implicated via orthology, IEA based on Rela (Rno)
- ren: marker via orthology, IEA based on Ren (Rno)
- retn.3: marker via orthology, IEA based on RETN (Hsa)
- rfc1: marker via orthology, IEA based on Rfc1 (Rno)
- rhoa.2: marker via orthology, IEA based on Rhoa (Rno)
- rhoc: marker via orthology, IEA based on Rhoa (Rno)
- rock1: implicated via orthology, IEA based on Rock1 (Rno)
- rock2: implicated via orthology, IEA based on Rock2 (Rno)
- rps6kb1: marker via orthology, IEA based on Rps6kb1 (Rno)
- rtel1: implicated via orthology, IEA based on RTEL1 (Hsa)
- ryr1: implicated via orthology, IEA based on RYR1 (Hsa)
- s1pr1: implicated via orthology, IEA based on S1pr1 (Rno)
- scn5a (sodium channel, voltage gated, type V alpha subunit): implicated via orthology, IEA based on SCN5A (Hsa)
- sell: marker via orthology, IEA based on SELP (Hsa)
- selp: marker via orthology, IEA based on SELP (Hsa)
- serpina1: implicated via orthology, IEA based on SERPINA1 (Hsa)
- serpine1: marker via orthology, IEA based on Serpine1 (Rno)
- serpinf1: marker via orthology, IEA based on SERPINF1 (Hsa)
- serpinf2: marker via orthology, IEA based on SERPINF2 (Hsa)
- sfrp4: marker via orthology, IEA based on Sfrp4 (Rno)
- sirt1: marker via orthology, IEA based on Sirt1 (Rno)
- sirt6: marker via orthology, IEA based on Sirt6 (Rno)
- slc1a5: marker via orthology, IEA based on Slc1a5 (Rno)
- slc22a4: marker via orthology, IEA based on Slc22a5 (Rno)
- slc22a5: marker via orthology, IEA based on Slc22a5 (Rno)
- slc25a4: marker via orthology, IEA based on SLC25A4 (Hsa) | implicated via orthology, IEA based on Slc25a4 (Rno)
- slc39a12: implicated via orthology, IEA based on Slc39a12 (Rno)
- slc6a4: implicated via orthology, IEA based on SLC6A4 (Hsa)
- slc7a5 (solute carrier family 7 member 5): marker via orthology, IEA based on Slc7a5 (Rno)
- slc8a1: implicated via orthology, IEA based on Slc8a1 (Rno)
- slc9a1: implicated via orthology, IEA based on Slc9a1 (Rno)
- slc9a3: implicated via orthology, IEA based on Slc9a3 (Rno)
- smarca4: marker via orthology, IEA based on Smarca4 (Rno)
- smarcd3: marker via orthology, IEA based on Smarcd3 (Rno)
- sod2: implicated via orthology, IEA based on Sod2 (Rno)
- sod3: implicated via orthology, IEA based on SOD3 (Hsa), Sod3 (Rno)
- sox13: implicated via orthology, IEA based on Sox102F (Dme)
- sox2: implicated via orthology, IEA based on Sox2 (Rno)
- sox5: implicated via orthology, IEA based on Sox102F (Dme)
- sox6: implicated via orthology, IEA based on Sox102F (Dme)
- srd5a1: marker via orthology, IEA based on SRD5A1 (Hsa)
- srf (serum response factor): implicated via orthology, IEA based on SRF (Hsa)
- srsf1: marker via orthology, IEA based on Srsf1 (Rno)
- star: marker via orthology, IEA based on Star (Rno)
- stat3: marker via orthology, IEA based on Stat3 (Rno)
- stat3.2: marker via orthology, IEA based on Stat3 (Rno)
- stox1: implicated via orthology, IEA based on STOX1 (Hsa)
- tac1 (tachykinin precursor 1): implicated via orthology, IEA based on Tac1 (Rno)
- tbx2: implicated via orthology, IEA based on TBX2 (Hsa)
- tbx21 (T-box 21): marker via orthology, IEA based on Tbx21 (Rno)
- tgfb1: marker via orthology, IEA based on TGFB1 (Hsa), Tgfb1 (Rno)
- tgm2: implicated via orthology, IEA based on Tgm2 (Rno)
- thbd: marker via orthology, IEA based on THBD (Hsa)
- thbs1: marker via orthology, IEA based on Thbs1 (Rno)
- thra: marker via orthology, IEA based on Thra (Rno)
- thrb: marker via orthology, IEA based on Thrb (Rno)
- timp1: marker via orthology, IEA based on Timp1 (Rno)
- timp4: marker via orthology, IEA based on Timp4 (Rno)
- tlr2 (toll like receptor 2): implicated via orthology, IEA based on Tlr2 (Rno)
- tnf: marker via orthology, IEA based on TNF (Hsa), Tnf (Rno)
- tnni1: implicated via orthology, IEA based on wupA (Dme)
- tnni1.2: implicated via orthology, IEA based on wupA (Dme)
- tnni2: implicated via orthology, IEA based on wupA (Dme)
- tnni3: implicated via orthology, IEA based on wupA (Dme)
- tnnt2 (troponin T2, cardiac type): implicated via orthology, IEA based on TNNT2 (Hsa)
- tomm70: marker via orthology, IEA based on Tomm70 (Rno)
- trim44: implicated via orthology, IEA based on Trim44 (Rno) | marker via orthology, IEA based on TRIM44 (Hsa), Trim44 (Rno)
- trpm4: marker via orthology, IEA based on Trpm4 (Rno)
- ttn: implicated via orthology, IEA based on Ttn (Rno)
- twist1 (twist family bHLH transcription factor 1): marker via orthology, IEA based on Twist1 (Rno)
- txnip: implicated via orthology, IEA based on Txnip (Rno)
- ucn: marker via orthology, IEA based on Ucn (Rno)
- ucp2: marker via orthology, IEA based on Ucp2 (Rno)
- ucp3: marker via orthology, IEA based on Ucp3 (Rno)
- ugcg: marker via orthology, IEA based on Ugcg (Rno)
- uts2: marker via orthology, IEA based on UTS2 (Hsa)
- vcam1: marker via orthology, IEA based on VCAM1 (Hsa)
- vegfa: marker via orthology, IEA based on VEGFA (Hsa), Vegfa (Rno)
- vegfb: marker via orthology, IEA based on VEGFA (Hsa), Vegfa (Rno)
- vldlr: marker via orthology, IEA based on Vldlr (Rno)
- vwf: marker via orthology, IEA based on VWF (Hsa)
- wwtr1: implicated via orthology, IEA based on yki (Dme)
- XB5810166: marker via orthology, IEA based on Crp (Rno)
- XB5886928: marker via orthology, IEA based on Crp (Rno)
- xdh: implicated via orthology, IEA based on XDH (Hsa)
- xilr1: marker via orthology, IEA based on GP6 (Hsa)
- xrcc3: implicated via orthology, IEA based on XRCC3 (Hsa)
- yap1: implicated via orthology, IEA based on yki (Dme)
- yy1: implicated via orthology, IEA based on Yy1 (Rno)

Disease: heart disease
A cardiovascular system disease that involves the heart.
Identifier: DOID:114
Synonyms: cardiac disease; cardiac diseases; heart diseases
Parent terms: is a thoracic disease; is a cardiovascular system disease
Child terms with annotated genes: hereditary systemic amyloidosis 1 (1); cardiomyopathy (693); endocardium disease (26); pericardium disease (2); chronic atrial and intestinal dysrhythmia (1); FICUS syndrome (1); GM1 gangliosidosis type 1 (1); immunoglobulin light chain amyloidosis (4); agenesis of corpus callosum, cardiac, ocular, and genital syndrome (1); lethal congenital glycogen storage disease of heart (2); heart conduction disease (126); endocarditis (3); cystic echinococcosis (3); congenital heart disease (426); heart valve disease (268); congestive heart failure (293); Cardiac Arrhythmias (114); Cardiomegaly (311); Ventricular Outflow Obstruction (213); Myocardial Ischemia (545); heart aneurysm (3)
